Transcription factor: NKX2-1 (NK2 homeobox 1)
Species: Homo sapiens
Database: ChEA3 tissue library, breast
Content: genes co-expressed with the factor in samples of this tissue

Co-expressed genes (300):
RP11-333E13.4, WT1, RP11-49P4.7, PANK2, OPN5, PHB2P1, RP4-735N21.1, RP11-529A4.9, MMD2, RP11-135M8__A.1, RP11-448G4.2, OR5AQ1P, AC007115.3, AC004840.8, PPATP2, VN2R9P, RP11-166J5.1, RP11-62L10.1, RP11-398A8.1, RP11-15D14.1, RP4-738P15.4, SUMO2P4, RP11-863N1.4, ZNF646P1, AC006427.2,
RP11-313I2.7, EIF4EBP2P1, GU182353.1, RP11-371E8.2, TMA16P2, SS18L2P2, ROBO2P1, LL22NC03-30E12.10, KB-1410C5.1, RBBP4P3, AC073387.2, CEACAM18, KBTBD13, CTB-60E11.11, RP11-69I13.1, RP11-529P9.1, RP11-1365D11.1, C1QTNF4, AC093063.2, CTB-23I7.1, XXBAC-BCX105G6.11, OR5BR1P, OR7E43P, RP3-495O10.1, RP11-451F20.1,
TMEM151A, RP11-267C16.2, KRT18P12, MYT1, FAM170B, RP11-68L18.2, TMCO2, DNM1P38, IGLV3-4, CTSL3P, RRM2P4, RPL23AP44, RP11-317F20.2, HSD3BP3, RP11-63K6.5, PLA2G4E, HMGB3P17, ATP5MFP3, RP11-322L17.1, CXCL1P1, RP11-485C11.1, GS1-115M3.4, MOB2, LL22NC03-30E12.11, CYCSP12,
AC006994.3, UMODL1, RP11-358N4.6, MTND5P4, GRIFIN, RP11-305A4.5, MTHFD2P3, KRT8P21, RP11-454K7.2, RPL17P49, EIF4EBP2P2, AP000859.4, SIRT2, XXBAC-BPG637J10.3, LLNLF-18A12.1, RP11-63E16.1, GRXCR2, RP11-831F12.3, IL36RN, OR3A5P, NUP58P1, MAST3, RP11-210L7.1, ELF4, NOS1AP,
OR13C1P, RP11-759A9.2, RPL35AP22, VWCE, ATE1OSP, RSPH6A, RBISP1, OR3A4P, RP11-708L7.7, RETNLB, WBP1LP1, RP11-588D3.1, BMP8A, SLC22A6, RPL7P41, RP11-397J20.1, DRAXINP1, RP1-95L4.2, GNRH2, CRPP1, TAS2R63P, RP11-279O22.1, RP11-475I24.7, AKAP4, OR11H12,
UBTFL10, RPL18AP2, SPMIP2, ERICH6B, RP11-432M8.11, PPP1R26P2, CTD-2375G15.1, NXNP1, RASA4CP, RP1-169P22.2, RP11-323C15.1, RP11-14I17.1, RP11-666A1.4, RP1-276J11.2, SLC22A16, CCL27, COMMD4, RPL5P5, CTD-3020H12.3, RP11-44K6.5, OSCP1, PIGCP2, CBLL2, ST13P20, RP11-294C11.9,
ZNF519P1, PRAMEF20, ATP6V0CP2, MTCO2P25, NRIP2, OR4Q1P, VN1R33P, TBC1D28, HDAC1P1, IL38, TAS2R15P, FNTAP2, KCNB1, GLB1L3, HCG4, SLC6A6P1, FTH1P24, HNRNPA1P18, RP11-359P18.6, RP3-497J21.1, RP11-690C23.4, SOHLH1, FXYD4, HSPD1P8, PKD2L1,
RPL23AP2, RP11-169K17.2, RP11-310K10.1, WRAP73, MTND5P7, NPSR1, PRAMEF33, RBPJL, OR11J2P, RP5-1106E3.1, AC138472.4, RPSAP39, CTD-2014B16.1, TMEM61, KCNK9, RP11-366M4.8, RP11-351E7.2, NF1P11, RPSAP68, PRR34, SNRPGP20, OR8F1P, FAM180B, RP11-432M24.4, IGHVIII-5-2,
HSPD1P1, HMGB1P28, OR4N3P, DNAH10OS, ETDB, RP11-151G12.2, RP1-253B10.2, ZP1, BSNDP1, CT45A2, RP11-706O15.8, AKR1C8, RP11-220H4.2, RP11-63A23.2, RP11-131M6.1, CLN8, RP11-609L3.2, RP11-359P18.7, ZNF859P, LAG3, RP11-448N11.2, SLC39A12, FBXO24, RP11-74K11.1, KRT73,
SPATA31D5P, OTOP2, RP11-65B23.5, CYP4F44P, TMIGD3, DNAJC19P4, RBM28, NLRP8, CCDC172, RP11-778D9.9, NDUFB5P1, RP11-395E19.4, ITFG2, RP11-350E12.4, MTCYBP5, BMP6P1, COX18, RP11-403P14.1, CALCP, MTATP6P30, XXYAC-YM21GA2.1, ST13P19, RP11-290I21.2, RP11-386G11.11, B3GAT1,
ZNF431, SLC35F1, EDDM3DP, AC008132.14, FAM197Y2, KRT18P17, RP11-1023L17.2, AC010492.5, LETMD1, RP1-138B7.4, PRSS48, FAM197Y6, SV2A, NUTF2P5, MTND2P13, CT45A8, RP11-54J7.2, LINS1, GGT4P, TEKTL1, KRT36, ZGRF1, RP11-344N17.9, RPL23AP85, PGAM1P6,
VWA5B1, RP11-89K18.1, RP1-191J18.65, HYCC2, RP11-1109M24.7, NRG4, BSNDP2, OR13C4, PSD, WDR86, CTD-2119L1.1, CCDC152, AMBN, RP11-603B24.1, HSP90AB3P, FAM156A, SIPA1, OR4F7P, GUSBP12, RP11-804M7.1, RP11-496I2.7, HMGN1P17, ASS1P7, KLC3, GS1-531I17.2
